GO term: 3-methylbutanal reductase (NADPH) activity
Species: Saccharomyces cerevisiae S288C
Database: Gene Ontology annotations
Description: Catalysis of the reaction: 3-methylbutanol + NADP+ = 3-methylbutanal + NADPH + H+. 3-methylbutanal is also known as isovaleraldehyde.
Identifier: GO:0052675
Synonyms: 3-methylbutanal reductase (NADP) activity; 3-methylbutanol:NADP oxidoreductase activity; 3-methylbutyraldehyde reductase (NADP) activity; isoamyl alcohol oxidase (NADP) activity
Parent terms: is a alcohol dehydrogenase (NADP+) activity; is a 3-methylbutanal reductase [NAD(P)H] activity
Aspect: molecular function
Evidence codes: EXP inferred from experiment; IEA electronic annotation

Genes annotated directly (3):
- ADH6 (NADP-dependent alcohol dehydrogenase): enables, EXP PMID:11742541; IEA
- ADH7 (NADP-dependent alcohol dehydrogenase): enables, EXP PMID:12423374; IEA
- GRE2 (methylglyoxal reductase (NADPH-dependent) GRE2): enables, EXP PMID:16999827; IEA
